Organism: Homo sapiens
Source: miEAA, NPInter precursor

microRNAs (1):
- hsa-mir-194-2

microRNA set: FAM92A1
